Set: Malignant neoplasm of gallbladder
Species: Homo sapiens
Database: Enrichr library DisGeNET
Set type: genes associated with a disease
Resource: https://www.disgenet.org

Genes (202):
ABCB1, ABCC1, ABCG8, ACE, ACE2, ADRA2A, ADRB3, AGFG1, AGT, AKT2, ALCAM, ALDH1A1, APC, APOB, APOE, APRT, ARHGAP24, AXIN2, AXL, BBC3, BCL2, BDNF, BEST1, BIRC3, BIRC5,
BMI1, BRD4, CALM1, CALM2, CALM3, CAMKMT, CASP8, CCAT1, CCK, CCKAR, CCN2, CCR7, CD44, CD53, CDC25A, CDH1, CDK2, CDKN2A, CDO1, CDX2, CEACAM5, CETP, CIZ1, CLDN4, CLIC1,
COL18A1, CYP17A1, CYP1A1, CYP1B1, CYP27A1, CYP7A1, DCAF1, DCC, DKK2, DKK3, DLC1, EGFR, EIF3D, EPCAM, EPHB2, ERBB2, ERBB3, ERBB4, ERCC2, ESR1, ESR2, FADD, FAS, FASLG, FEN1,
FGF3, FKTN, FOXL1, GABPA, GCNT2, GLI1, GNL3, GOT1, GPC3, GSTM1, GSTM2, HGF, HIF1A, HLA-A, HMGA2, HOTAIR, HSPD1, IL32, ILK, ITGB1, KEAP1, KRAS, KRIT1, KRR1, LASP1,
LINC-ROR, LINC01194, LPP, MACC1, MAPK1, MAPK3, MAPK8, MBD2, MDM4, MEG3, MGMT, MIF, MIR145, MIR182, MIR27A, MIR34A, MIR372, MIR570, MLH1, MMP2, MMP9, MSH2, MSH3, MTHFR, MUC2,
MYC, NAT2, NFE2L2, NLK, NMRAL2P, NOS2, NPTN-IT1, NT5E, NTRK2, OGG1, PDK1, PGR, PHB1, PHLPP1, PIK3CA, PIK3CB, PIK3CD, PIK3CG, PLCE1, POU5F1, PPIG, PPP1R10, PRDX1, PRKCE, PROM1,
PSCA, PTGS2, RALBP1, RASSF1, RIPK1, RNASEL, RPAIN, S100A8, SCAMP1, SFRP4, SGCB, SGSM3, SHBG, SHH, SMAD4, SNAI1, SNORA74B, SOD3, SPOCK1, ST8SIA4, STOML2, SYTL2, TBC1D9, TGFBR2, TIMP1,
TIMP2, TLR2, TLR4, TMPRSS4, TNF, TP53, TP73, TPD52, TPT1, TPTE2, TPTE2P1, TRO, UCA1, UCHL1, UQCRFS1, VEGFA, VEGFD, VIM, VLDLR, WDTC1, WIF1, WWOX, XPC, XRCC1, YAP1,
ZEB1, ZFX
